microRNA set: FAM83H
Species: Homo sapiens
Database: miEAA, miRTarBase mature

microRNAs (48):
- hsa-miR-124-3p
- hsa-miR-1249-5p
- hsa-miR-1304-5p
- hsa-miR-139-3p
- hsa-miR-149-3p
- hsa-miR-1827
- hsa-miR-1908-5p
- hsa-miR-3123
- hsa-miR-3150b-3p
- hsa-miR-3154
- hsa-miR-3173-3p
- hsa-miR-3175
- hsa-miR-324-5p
- hsa-miR-3915
- hsa-miR-3919
- hsa-miR-3928-3p
- hsa-miR-3937
- hsa-miR-423-5p
- hsa-miR-4434
- hsa-miR-4516
- hsa-miR-4533
- hsa-miR-4723-5p
- hsa-miR-4728-5p
- hsa-miR-4747-5p
- hsa-miR-4784
- hsa-miR-4786-3p
- hsa-miR-483-5p
- hsa-miR-5196-5p
- hsa-miR-5582-5p
- hsa-miR-5698
- hsa-miR-5703
- hsa-miR-663a
- hsa-miR-6770-5p
- hsa-miR-6785-5p
- hsa-miR-6787-5p
- hsa-miR-6795-5p
- hsa-miR-6797-5p
- hsa-miR-6825-5p
- hsa-miR-6870-5p
- hsa-miR-6883-5p
- hsa-miR-6887-5p
- hsa-miR-6891-5p
- hsa-miR-7111-5p
- hsa-miR-7160-3p
- hsa-miR-765
- hsa-miR-769-5p
- hsa-miR-7843-3p
- hsa-miR-9500
